increased circulating ketone body level
Mus musculus (genes given as human orthologs), Harmonizome dataset MPO Gene-Phenotype Associations

greater than the normal amount of acetoacetate, 3-hydroxybutyrate (beta-hydroxybutyrate) and/or acteone in the blood, which are produced by fatty acid and carbohydrate metabolism and seen in conditions such as starvation and diabetes mellitus (Mammalian Phenotype Ontology, MP_0002575)

Link: http://www.informatics.jax.org/searches/Phat.cgi?id=MP:0002575
Set type: phenotype
Association: gene-phenotype associations from phenotyping studies of knockout mice
Measurement: association by various assays depending on phenotype

Genes (31):
ACACB, ADCYAP1, APOC3, ARRDC3, BAG3, CD36, CLTRN, EDN2, EPM2A, FFAR3, FGF21, GCK, GLIS3, GPAM, HNF4A, HPRT1, INS, INSR, KLF15, NCOR1, OXCT1, PCK1, PDK4, PEX11A, RGS16,
SCD, SOD2, SREBF1, TNKS, TXNIP, ZBTB20
